Rassf8
Mus musculus, miEAA, NPInter mature

microRNAs (21):
mmu-miR-532-3p, mmu-miR-6240, mmu-miR-466d-3p, mmu-miR-137-3p, mmu-miR-29b-1-5p, mmu-miR-669j, mmu-miR-466l-3p, mmu-miR-297b-3p, mmu-miR-466b-3p, mmu-miR-33-3p, mmu-miR-669k-3p, mmu-miR-669h-3p, mmu-miR-466c-3p, mmu-miR-466a-3p, mmu-miR-297c-3p, mmu-miR-297a-3p, mmu-miR-188-3p, mmu-miR-669i, mmu-miR-466e-3p, mmu-miR-448-3p, mmu-miR-467g
